Organism: Homo sapiens
Source: Enrichr library DisGeNET
Set type: genes associated with a disease
Resource: https://www.disgenet.org

Genes (28):
JUND EMD SYT1 POLDIP2 AHSA1 HSPA14 HSPD1 CRK GRIP1 GORASP1 GCY FOS WNK1 GRAP2 RELA FOSB AIMP2 JUNB RNF19A IL1B COPB2 PRDX2 JUN MAPK1 CCL2
MAPK14 ATG3 IL6

Set: Scrub Typhus
